Leukemia_Teuffel04_726genes
Homo sapiens, GeneSigDB

Supplemental Table A: 726 probe sets discriminating between TEL-AML1 positive and TEL-AML1 negative samples

Tissue: Leukemia
Study organism: Human
Platform: affy_U133A
Source paper: PMID 15257931, SuppTableA1

Genes (587):
ABCE1, ABHD3, AC093668.1, AC110814.1, ACACB, ACAT1, ACKR3, ACOT13, ACOT7, ACTG1, ACTN1, ACTR5, AD000671.1, ADGRE2, ADGRL1, ADIPOQ, ADK, ADNP, ADSL, AE000661.28, AFF3, AGFG1, AGPAT2, AHCYL1, AHI1,
AIF1, AKAP1, AKR1B1, AL359259.1, AL590708.1, ALOX5, AMIGO2, ANKLE2, ANKRA2, ANKRD28, ANO1, ANXA2, ANXA2P2, AP1S2, AP2A2, APEX1, APMAP, APOBEC3A, APOO, APP, ARHGAP29, ARHGAP32, ARHGEF12, ARHGEF4, ARPP19,
ART4, ARTN, ATF5, ATP13A2, ATP1B3, ATP4A, ATP5MC1, BASP1, BCAS1, BCL10, BCL3, BCL9, BIK, BIRC7, BMP2, BRD1, BRD2, BTG3, BYSL, C11orf21, C11orf24, C1GALT1C1, C1QBP, CACNB2, CALU,
CARS1, CASP1, CBFA2T3, CCDC25, CCDC69, CCDC81, CCKAR, CCL18, CCNT2, CD164, CD40, CD44, CD9, CDA, CDH4, CDK11A, CDKL3, CDKN2AIP, CDKN3, CHD7, CIAO3, CIDEA, CISD1, CLIC5, CLK4,
CLMN, CLPTM1, CLTB, CLUHP3, CNOT4, CNOT8, CORO1A, COX15, COX16, CPVL, CRADD, CREBL2, CRMP1, CTNNBL1, CTNND1, CTSC, CTSO, CUX1, CXCR4, CYB5R2, CYCS, CYP2R1, CYP4F12, DAAM1, DAB2,
DAP3, DAPK2, DARS1, DAZ4, DCHS1, DCTPP1, DECR1, DEF8, DESI2, DHCR7, DHRS3, DIAPH2, DIP2A, DNAJB9, DNPEP, DNPH1, DPM1, DRAM1, DSC2, DSC3, DSN1, DYNC2LI1, DYRK1B, DYRK4, EDEM1,
EEF1B2P3, EFEMP2, EFNB2, EGFL7, EIF1AX, EIF1B, EIF2D, EIF5A, ELF1, ENDOD1, ENPP4, ENTPD4, EPAS1, EPN2, EPOR, EPRS1, ESS2, ETHE1, EWSR1, EXOC5, EXOSC5, EZH2, FABP5P11, FADS3, FAM120A,
FAM174B, FANCF, FAR2, FARP1, FBL, FBN2, FBXO9, FCGRT, FERMT2, FGD6, FH, FLNA, FLRT3, FNBP1L, FOXC1, FOXO1, FUCA1, FYB1, GAK, GALC, GALNT2, GART, GAS7, GBA3, GCLM,
GET1, GFI1, GGA2, GGCT, GLDC, GLG1, GM2A, GMDS, GNG11, GNPTAB, GOLGA8B, GOLIM4, GPATCH2L, GPM6B, GPSM2, GPSM3, GREB1, GRK5, GSTO1, GSTT1, GSTZ1, GTF2A2, GTF2I, GTF3A, H1-0,
H2AJ, HAUS5, HDAC4, HERC5, HGSNAT, HHEX, HLA-DMA, HLA-DPA1, HLA-DQA2, HLX, HMG20A, HOMER1, HPGD, HRK, HSPD1, IDH3A, IDI1, IFITM2, IFRD2, IGFBP7, IL1RAP, IL2RG, IL6R, IL6ST, IMPDH2,
ING4, INSR, IQGAP2, IQSEC1, IRAK1, IRS2, IRX5, ISG20, ITGA4, ITPR1, ITPR3, JADE1, JAG1, JAK1, JMJD1C, JMJD7, JOSD1, KANK1, KARS1, KCNN1, KCTD2, KDM4B, KDM6B, KIAA0930, KIF5B,
KLHL24, KRT8P12, LARP1, LDLRAP1, LGALS8, LINC03050, LMNB2, LPXN, LRRC42, LTA4H, MAGED4, MAGIX, MAP7D1, MAPK13, MAPK14, MAPK3, MAPKBP1, MCTS1, MDH2, MDK, ME2, ME3, MEPCE, MGST3, MOB4,
MPC1, MPZL1, MRPL3, MRPL4, MRPS33, MRPS35, MSL3, MSLN, MSR1, MT1F, MT1G, MT1X, MTDH, MUC3A, MYL12B, MYO10, NAA38, NDEL1, NDUFB6, NFU1, NGRN, NIPAL3, NIT2, NKAIN1, NME1-NME2,
NME2, NMT2, NOVA1, NPM3, NR3C2, NRGN, NRN1, NRTN, NRXN2, NT5C2, NUDT9, NUFIP1, NUP210, NXF2B, OGT, OSBPL1A, OSBPL2, OSTF1, OXCT1, PAICS, PAM, PAPOLA, PARK7, PARP6, PBX3,
PCDHB11, PCK2, PCLO, PDE8B, PDSS1, PDXK, PER1, PGAP1, PHB2, PHF2, PHYH, PIAS3, PIDD1, PIGP, PIK3C3, PKIG, PLAG1, PLCG1, PLP2, PLPBP, PLXNC1, PMM1, PNP, POLR2M, POM121,
POU2AF1, POU2F2, POU4F1, PPA1, PPA2, PPIA, PPIG, PPP1CA, PPP4R3B, PRDM2, PRDX4, PREPL, PRKAG1, PRKCB, PRKX, PRMT2IP, PRPS2, PRR14, PSD4, PSMA2, PSMA5, PSMD1, PSMD14, PSMG1, PTCD2,
PTK2, PTP4A3, PTPN22, PTPN6, PTPRF, PTPRK, PUM1, PUS7, PXN, PYHIN1, QSOX1, RAB1A, RAB27A, RABAC1, RABEPK, RAG1, RALBP1, RBM26, RBM48, RBMS1, RERGL, RGL1, RGS1, RGS16, RIMBP2,
RIMS3, RIOX2, RIPK1, RIPOR1, RMDN1, RNF24, RP11-466H18.1, RP11-721G13.1, RP3-468K3.1, RP5-1068H6.3, RPL22, RPS6KA2, RRAS2, RSRC2, RSU1, RUBCNL, RYBP, RYR1, S100A4, S100A6, SAMD4A, SCARB2, SCN3A, SDC2, SEC22B,
SEMA3F, SEMA6A, SEPHS1, SERBP1, SERPINB1, SFXN1, SGSH, SH3GLB2, SHANK2, SHMT2, SIAH1, SIDT1, SLC25A46, SLC35D1, SLC35E1, SLC35F5, SLC61A1, SLC66A2, SMAD1, SMARCA4, SMC4, SMPD2, SMPD4, SMYD2, SNORA67,
SNRK, SNRNP27, SOCS5, SORD, SOX11, SPON1, SPRY1, SPTA1, SRGAP3, SRSF10, SSX3, SSX4B, STAG3, STAT3, STK32B, STMN1, STRA13, STS, STX4, SUCLG1, SUMF2, TAF12, TAF7, TAGLN3, TAPT1,
TBC1D19, TBC1D2B, TBC1D4, TBC1D9, TBL1X, TBL1Y, TCAP, TCEAL9, TCF7L2, TCFL5, TERF2, TEX261, TFB1M, TFPI, TGFBRAP1, TGIF2, TGOLN2, THEMIS2, THOC7, TIAL1, TJP2, TLE3, TMCO1, TMEM185B, TMEM268,
TMEM87A, TMF1, TMUB2, TMX1, TNFRSF21, TNIP3, TNS1, TNS3, TOR1AIP1, TP53, TP63, TRAP1, TRIB2, TRIM16L, TRIM24, TRIO, TSPAN9, TSPYL5, TTC28, TUSC2, TUSC3, TXN, U66061.38, UBE2E3, UBE2L3,
UBIAD1, UCK2, UNC119B, UQCRB, USO1, UTP14A, VDAC1, VGLL4, VIM, VPS33B, WDFY3, WDR46, WDR77, WDR91, WSB1, XCL1, XXBAC-BPG246D15.9, YES1, YLPM1, ZCCHC8, ZDHHC3, ZFHX3, ZFYVE9, ZNF134, ZNF136,
ZNF14, ZNF174, ZNF217, ZNF254, ZNF274, ZNF3, ZNF304, ZNF345, ZNF394, ZNF423, ZNF593, ZNF91
